# Activation of BAD and translocation to mitochondria

Organism: Homo sapiens
Source: miEAA, miRPathDB Reactome mature

microRNAs (39):
- hsa-let-7e-5p
- hsa-miR-1255a
- hsa-miR-1255b-5p
- hsa-miR-126-3p
- hsa-miR-1276
- hsa-miR-143-3p
- hsa-miR-15a-5p
- hsa-miR-15b-5p
- hsa-miR-184
- hsa-miR-195-5p
- hsa-miR-206
- hsa-miR-22-3p
- hsa-miR-221-3p
- hsa-miR-29a-3p
- hsa-miR-29b-3p
- hsa-miR-29c-3p
- hsa-miR-302a-5p
- hsa-miR-30a-3p
- hsa-miR-30d-3p
- hsa-miR-30e-3p
- hsa-miR-33b-5p
- hsa-miR-34a-5p
- hsa-miR-34b-3p
- hsa-miR-365a-3p
- hsa-miR-378a-3p
- hsa-miR-409-3p
- hsa-miR-4464
- hsa-miR-451a
- hsa-miR-4748
- hsa-miR-494-3p
- hsa-miR-497-5p
- hsa-miR-548av-5p
- hsa-miR-548k
- hsa-miR-569
- hsa-miR-651-3p
- hsa-miR-6744-5p
- hsa-miR-6878-5p
- hsa-miR-708-5p
- hsa-miR-8054
